MFSD8 (Homo sapiens): relations recorded in MSigDB transcription factor motif sets

MFSD8 has its expression controlled by ESRRA; NRF1.